MAPK10
Homo sapiens, Harmonizome dataset MSigDB Cancer Gene Co-expression Modules

mitogen-activated protein kinase 10. The protein encoded by this gene is a member of the MAP kinase family. MAP kinases act as an integration point for multiple biochemical signals, and are involved in a wide variety of cellular processes such as proliferation, differentiation, transcription regulation and development. This protein is a neuronal-specific form of c-Jun N-terminal kinases (JNKs). Through its phosphorylation and nuclear localization, this kinase plays regulatory roles in the signaling pathways during neuronal apoptosis. Beta-arrestin 2, a receptor-regulated MAP kinase scaffold protein, is found to interact with, and stimulate the phosphorylation of this kinase by MAP kinase kinase 4 (MKK4). Cyclin-dependent kianse 5 can phosphorylate, and inhibit the activity of this kinase, which may be important in preventing neuronal apoptosis. Four alternatively spliced transcript variants encoding distinct isoforms have been reported. [provided by RefSeq, Jul 2008] (NCBI Entrez Gene Database, 5602)

Link: http://www.broadinstitute.org/gsea/msigdb/cards/GCM_MAPK10
Set type: co-expressed gene
Association: gene-gene associations by co-expression of genes across collections of microarray samples
Measurement: gene expression by microarray or RNA-seq

Genes (82):
- ACTRT1 (actin related protein T1)
- AHCYL1 (adenosylhomocysteinase like 1)
- ALDOC (aldolase, fructose-bisphosphate C)
- ANKS1B (ankyrin repeat and sterile alpha motif domain containing 1B)
- APLP1 (amyloid beta precursor like protein 1)
- ARHGAP21 (Rho GTPase activating protein 21)
- ARNT2 (aryl hydrocarbon receptor nuclear translocator 2)
- ATP1A2 (ATPase Na+/K+ transporting subunit alpha 2)
- BBS2 (Bardet-Biedl syndrome 2)
- BTBD3 (BTB domain containing 3)
- CAMK2A (calcium/calmodulin dependent protein kinase II alpha)
- CAMK2G (calcium/calmodulin dependent protein kinase II gamma)
- CAMK2N1 (calcium/calmodulin dependent protein kinase II inhibitor 1)
- CBX7 (chromobox 7)
- CLDND1 (claudin domain containing 1)
- CLIP3 (CAP-Gly domain containing linker protein 3)
- CNKSR2 (connector enhancer of kinase suppressor of Ras 2)
- CTNND2 (catenin delta 2)
- DCLK1 (doublecortin like kinase 1)
- DDHD2 (DDHD domain containing 2)
- DLG1 (discs large MAGUK scaffold protein 1)
- DNAJC6 (DnaJ heat shock protein family (Hsp40) member C6)
- DNM3 (dynamin 3)
- DTNA (dystrobrevin alpha)
- DYNC1LI2 (dynein cytoplasmic 1 light intermediate chain 2)
- EFHD1 (EF-hand domain family member D1)
- EPB41L3 (erythrocyte membrane protein band 4.1 like 3)
- FAM107A (family with sequence similarity 107 member A)
- FAM171B (family with sequence similarity 171 member B)
- FAM219A (family with sequence similarity 219 member A)
- FBXW11 (F-box and WD repeat domain containing 11)
- FEZ1 (fasciculation and elongation protein zeta 1)
- FGF1 (fibroblast growth factor 1)
- GABBR1 (gamma-aminobutyric acid type B receptor subunit 1)
- GPM6B (glycoprotein M6B)
- GPRC5B (G protein-coupled receptor class C group 5 member B)
- HIPK2 (homeodomain interacting protein kinase 2)
- IDS (iduronate 2-sulfatase)
- IL17D (interleukin 17D)
- IQSEC1 (IQ motif and Sec7 domain ArfGEF 1)
- KCNJ10 (potassium inwardly rectifying channel subfamily J member 10)
- KCNQ3 (potassium voltage-gated channel subfamily Q member 3)
- LANCL1 (LanC like glutathione S-transferase 1)
- LMO3 (LIM domain only 3)
- LRP4 (LDL receptor related protein 4)
- MAPK10 (mitogen-activated protein kinase 10)
- MBP (myelin basic protein)
- MRTFB (myocardin related transcription factor B)
- NCS1 (neuronal calcium sensor 1)
- NDFIP2 (Nedd4 family interacting protein 2)
- NDRG2 (NDRG family member 2)
- NFASC (neurofascin)
- NIPA1 (NIPA magnesium transporter 1)
- NMNAT2 (nicotinamide nucleotide adenylyltransferase 2)
- NRSN1 (neurensin 1)
- NSF (N-ethylmaleimide sensitive factor, vesicle fusing ATPase)
- PCDH7 (protocadherin 7)
- PDXK (pyridoxal kinase)
- PHLPP2 (PH domain and leucine rich repeat protein phosphatase 2)
- PLEKHA1 (pleckstrin homology domain containing A1)
- PLEKHB1 (pleckstrin homology domain containing B1)
- PLP1 (proteolipid protein 1)
- PREPL (prolyl endopeptidase like)
- PRRG1 (proline rich and Gla domain 1)
- RAB6B (RAB6B, member RAS oncogene family)
- RNF141 (ring finger protein 141)
- SCAMP5 (secretory carrier membrane protein 5)
- SCD5 (stearoyl-CoA desaturase 5)
- SCN2B (sodium voltage-gated channel beta subunit 2)
- SERPINI1 (serpin family I member 1)
- SIK3 (SIK family kinase 3)
- SLAIN1 (SLAIN family member 1)
- SLC1A3 (solute carrier family 1 member 3)
- SNAP91 (synaptosome associated protein 91)
- SYT11 (synaptotagmin 11)
- TACC1 (transforming acidic coiled-coil containing protein 1)
- TAFA5 (TAFA chemokine like family member 5)
- TEF (TEF transcription factor, PAR bZIP family member)
- TMOD2 (tropomodulin 2)
- TOLLIP (toll interacting protein)
- TTYH2 (tweety family member 2)
- VSNL1 (visinin like 1)
